Organism: Homo sapiens
Source: Enrichr library ClinVar 2025
Set type: genes associated with a disease
Resource: https://www.ncbi.nlm.nih.gov/clinvar/

Genes (9):
BANK1, BLK, COPA, CR2, CTLA4, FCGR2A, TLR7, TNF, TREX1

Gene list: SYSTEMIC LUPUS ERYTHEMATOSUS
